Organism: Homo sapiens
Source: Harmonizome dataset DGIdb Drug Targets 2026
Set type: drug
Association: protein-drug associations by data aggregation and curation
Measurement: association by data aggregation

Genes (14):
AOC1 ABCC5 TRPV2 SLC15A1 GPR18 CNR1 GPR55 SCN3A SCN2A SCN4A SCN8A SCN1A SCN9A SCN5A

Gene set: CANNABIDIOL
An organic molecular entity that has formula C21H30O2. (Chemical Entities of Biological Interest Ontology, CHEBI_69478)
Link: https://dgidb.org/results?searchType=drug&searchTerms=CANNABIDIOL
